Organism: Homo sapiens
Source: miEAA, miRTarBase mature

microRNAs (74):
hsa-miR-1277-5p, hsa-miR-1303, hsa-miR-1304-3p, hsa-miR-1307-3p, hsa-miR-181a-2-3p, hsa-miR-181a-5p, hsa-miR-181b-5p, hsa-miR-181c-5p, hsa-miR-181d-5p, hsa-miR-1827, hsa-miR-190a-3p, hsa-miR-1910-3p, hsa-miR-192-5p, hsa-miR-193b-5p, hsa-miR-197-3p, hsa-miR-2053, hsa-miR-2467-3p, hsa-miR-3180, hsa-miR-3180-3p, hsa-miR-3187-3p, hsa-miR-3196, hsa-miR-3663-5p, hsa-miR-371a-5p, hsa-miR-371b-5p, hsa-miR-372-5p,
hsa-miR-373-5p, hsa-miR-377-3p, hsa-miR-377-5p, hsa-miR-4256, hsa-miR-4257, hsa-miR-4262, hsa-miR-4279, hsa-miR-4284, hsa-miR-4435, hsa-miR-4463, hsa-miR-4494, hsa-miR-4537, hsa-miR-4539, hsa-miR-455-3p, hsa-miR-4638-5p, hsa-miR-4643, hsa-miR-466, hsa-miR-4680-5p, hsa-miR-4701-5p, hsa-miR-4716-5p, hsa-miR-4724-5p, hsa-miR-4740-3p, hsa-miR-4772-3p, hsa-miR-4781-3p, hsa-miR-4789-3p,
hsa-miR-4789-5p, hsa-miR-483-5p, hsa-miR-5011-5p, hsa-miR-513b-3p, hsa-miR-520d-5p, hsa-miR-524-5p, hsa-miR-548s, hsa-miR-5580-3p, hsa-miR-569, hsa-miR-588, hsa-miR-6083, hsa-miR-6086, hsa-miR-616-5p, hsa-miR-6499-3p, hsa-miR-6504-3p, hsa-miR-6511a-5p, hsa-miR-6516-5p, hsa-miR-6736-3p, hsa-miR-6741-3p, hsa-miR-6749-3p, hsa-miR-6816-5p, hsa-miR-6843-3p, hsa-miR-6848-3p, hsa-miR-6890-3p

microRNA set: RSBN1L
